# anauxetic dysplasia 2

Organism: Homo sapiens
Source: Rat Genome Database disease ontology annotations
Evidence codes: IAGP association of genotype and phenotype

A spondyloepimetaphyseal dysplasia that is has material basis in homozygous or compound heterozygous mutation in the POP1 gene on chromosome 8q22.

Genes annotated directly (1):
- POP1 (POP1 ribonuclease P/MRP subunit): IAGP from ClinVar; IAGP from OMIM; IAGP from ClinVar PMID:21455487; 2 more

Identifier: DOID:0080962
Synonyms: ANXD2; POP1-RELATED CONDITION
Parent terms: is a autosomal recessive disease; is a anauxetic dysplasia
